Organism: Homo sapiens
Source: Harmonizome dataset GO Biological Process Annotations 2015
Set type: biological process

Genes (16):
- DRD1 (dopamine receptor D1)
- PTGS2 (prostaglandin-endoperoxide synthase 2)
- SLC6A4 (solute carrier family 6 member 4)
- ARRB2 (arrestin beta 2)
- TOR1A (torsin family 1 member A)
- ASPNAT (aspartate N-acetyltransferase)
- DRD4 (dopamine receptor D4)
- RAB3B (RAB3B, member RAS oncogene family)
- DRD3 (dopamine receptor D3)
- DRD2 (dopamine receptor D2)
- CHRNB2 (cholinergic receptor nicotinic beta 2 subunit)
- SNCA (synuclein alpha)
- PINK1 (PTEN induced kinase 1)
- GDNF (glial cell derived neurotrophic factor)
- PNKD (PNKD metallo-beta-lactamase domain containing)
- CNTNAP4 (contactin associated protein family member 4)

Gene set: regulation of synaptic transmission, dopaminergic
Any process that modulates the frequency, rate or extent of dopaminergic synaptic transmission, the process of communication from a neuron to another neuron across a synapse using the neurotransmitter dopamine. (Gene Ontology, GO_0032225)
Link: http://amigo.geneontology.org/amigo/term/GO:0032225
